# regulation of pyruvate decarboxylation to acetyl-CoA

Organism: Aspergillus nidulans FGSC A4
Source: Gene Ontology annotations
Aspect: biological process
Evidence codes: IBA biological aspect of ancestor

Any process that modulates the frequency, rate or extent of the chemical reactions and pathways resulting in the formation of acetyl-CoA from pyruvate. In most organisms, this pathway links glycolysis to the TCA cycle, by a series of three reactions carried out by a multisubunit complex called the 'pyruvate dehydrogenase complex', even though pyruvate dehydrogenase activity describes only one of those reactions.

Genes annotated directly (3):
- ANIA_06207 (protein pkpC): involved in, IBA
- ANIA_09461 (protein kinase pkpB): involved in, IBA
- ANIA_10800 (alpha-ketoacid dehydrogenase kinase family protein): involved in, IBA

Identifier: GO:0010510
Synonyms: regulation of acetyl-CoA biosynthetic process from pyruvate
Parent terms: is a regulation of acyl-CoA biosynthetic process
Regulates: regulates pyruvate decarboxylation to acetyl-CoA
